increased apoptosis
Mus musculus, Mouse Genome Informatics, Mammalian Phenotype annotations of single-gene genotypes

greater than normal programmed cell death

Identifier: MP:0006042
Parent terms: is a abnormal apoptosis; is a increased cell death
Child terms with annotated genes: increased neuron apoptosis (145); increased cardiomyocyte apoptosis (45); increased hepatocyte apoptosis (51); increased allantois apoptosis (6); increased T cell apoptosis (57); increased otic epithelial cell apoptosis (1); increased B cell apoptosis (30); increased lens epithelium apoptosis (4); increased lens fiber apoptosis (2); increased small intestinal crypt cell apoptosis (4); increased enterocyte apoptosis (16); increased splenocyte apoptosis (10); increased keratinocyte apoptosis (9); increased placenta apoptosis (6); increased activation-induced B cell apoptosis (2); increased macrophage apoptosis (11); increased hair follicle apoptosis (6); increased kidney apoptosis (43); increased trophectoderm apoptosis (5); increased cholangiocyte apoptosis (1); increased hepatoblast apoptosis (1); increased neural tube apoptosis (31); increased spinal cord apoptosis (6); increased pancreas apoptosis (3); increased lacrimal gland apoptosis (2); increased fibroblast apoptosis (35); increased embryonic tissue cell apoptosis (144); increased ovary apoptosis (19); increased testis apoptosis (22); increased male germ cell apoptosis (176); increased chondrocyte apoptosis (7); increased pancreatic beta cell apoptosis (9); increased brain apoptosis (31); increased skeletal muscle cell apoptosis (3); increased amnion apoptosis (1); increased lung apoptosis (9); increased retina apoptosis (44); increased osteoblast apoptosis (6); increased myoblast apoptosis (1); increased female germ cell apoptosis (6); increased adipose tissue apoptosis (1)
Further genes annotated only to more specific terms: 834

Genes whose perturbation gives this phenotype (149):
- Gnl3 (guanine nucleotide binding protein nucleolar 3): Gnl3<Gt(S4-4B1)Sor>/Gnl3<Gt(S4-4B1)Sor> PMID:22689653
- Pip (prolactin induced protein): Pip<tm1Myal>/Pip<tm1Myal> PMID:20052012
- Brd1 (bromodomain containing 1): Brd1<tm1Hko>/Brd1<tm1Hko> PMID:21753189
- Map2k5 (mitogen-activated protein kinase kinase 5): Map2k5<tm1Ctr>/Map2k5<tm1Ctr> PMID:15601854
- Tnf (tumor necrosis factor): Tnf<tm2Gkl>/Tnf<+> PMID:12486099
- Cul1 (cullin 1): Cul1<tmTye>/Cul1<tmTye> PMID:10531039
- Ttn (titin): Ttn<shru>/Ttn<shru>
- Rln1 (relaxin 1): Rln1<tm1Wint>/Rln1<tm1Wint> PMID:12861045
- Parg (poly (ADP-ribose) glycohydrolase): Parg<tm1Tmd>/Parg<tm1Tmd> PMID:15591342
- Nbn (nibrin): Nbn<tm1Zqw>/Nbn<tm1Zqw> PMID:14612522
- Polg (polymerase (DNA directed), gamma): Polg<tm1Prol>/Polg<tm1Prol> PMID:16020738
- Nog (noggin): Nog<tm1Amc>/Nog<tm1Amc> PMID:16712836
- Rbbp6 (retinoblastoma binding protein 6, ubiquitin ligase): Rbbp6<tm1Xya>/Rbbp6<tm1Xya> PMID:17470788
- Cacna1a (calcium channel, voltage-dependent, P/Q type, alpha 1A subunit): Cacna1a<tg-rol>/Cacna1a<tg-rol> PMID:12023053
- Ssbp3 (single-stranded DNA binding protein 3): Ssbp3<Tg(SOD1)1Hssk>/Ssbp3<Tg(SOD1)1Hssk> PMID:15857913
- Syde1 (synapse defective 1, Rho GTPase, homolog 1 (C. elegans)): Syde1<tm1.1Hwch>/Syde1<tm1.1Hwch> PMID:27917469
- Tfap2d (transcription factor AP-2, delta): Tfap2d<tm1Mos>/Tfap2d<tm1Mos> PMID:21858141
- Kat14 (lysine acetyltransferase 14): Kat14<Gt(OST388291)Lex>/Kat14<Gt(OST388291)Lex> PMID:19103755
- Ilf3 (interleukin enhancer binding factor 3): Ilf3<tm1Pnk>/Ilf3<tm1Pnk> PMID:15746098
- Pthlh (parathyroid hormone-like peptide): Pthlh<tm2Ack>/Pthlh<tm2Ack> PMID:19091948
- Ncstn (nicastrin): Ncstn<tm1Rroz>/Ncstn<tm1Rroz> PMID:16626651
- Chd4 (chromodomain helicase DNA binding protein 4): Chd4<Gt(RRO120)Byg>/Chd4<Gt(RRO120)Byg> PMID:26116663
- Arhgap1 (Rho GTPase activating protein 1): Arhgap1<tm1Yizh>/Arhgap1<tm1Yizh> PMID:16157885
- Zbtb17 (zinc finger and BTB domain containing 17): Zbtb17<tm1Elr>/Zbtb17<tm1Elr> PMID:14560010
- Tfam (transcription factor A, mitochondrial): Tfam<tm1.1Lrsn>/Tfam<tm1.1Lrsn> PMID:11259653
- Erf (Ets2 repressor factor): Erf<tm1Gmav>/Erf<tm1Gmav> PMID:17502352
- Cdh5 (cadherin 5): Cdh5<tm1.1Pec>/Cdh5<tm1.1Pec> PMID:10428027; Cdh5<tm1Pec>/Cdh5<tm1Pec> PMID:10428027; Cdh5<tm2Pec>/Cdh5<tm2Pec> PMID:10428027
- Emg1 (EMG1 N1-specific pseudouridine methyltransferase): Emg1<tm1.1Btr>/Emg1<tm1.1Btr> PMID:25708872
- Smad5 (SMAD family member 5): Smad5<tm1Cxd>/Smad5<tm1Cxd> PMID:10079220
- Serpinb9 (serine (or cysteine) peptidase inhibitor, clade B, member 9): Serpinb9<tm1Arp>/Serpinb9<tm1Arp> PMID:16618603
- Apc (APC, WNT signaling pathway regulator): Apc<tm1.1Alew>/Apc<+> PMID:19248780
- Kif14 (kinesin family member 14): Kif14<lag>/Kif14<lag> PMID:23308235
- Glmn (glomulin, FKBP associated protein): Glmn<Gt(OST109778)Lex>/Glmn<Gt(OST109778)Lex> PMID:22405651
- Atr (ataxia telangiectasia and Rad3 related): Atr<tm1Ofc>/Atr<tm1Ofc> PMID:19620979
- Mymk (myomaker, myoblast fusion factor): Mymk<tm1e(KOMP)Wtsi>/Mymk<tm1e(KOMP)Wtsi> PMID:23868259
- Thoc2 (THO complex 2): Thoc2<em1Gecz>/Y PMID:38331934
- Hand2 (heart and neural crest derivatives expressed 2): Hand2<tm1Dsr>/Hand2<tm1Dsr> PMID:9671575; Hand2<tm1Dsr>/Hand2<tm1Dsr> PMID:21185281
- Rac1 (Rac family small GTPase 1): Rac1<tm1Jms>/Rac1<tm1Jms> PMID:10030666
- Kcnj6 (potassium inwardly-rectifying channel, subfamily J, member 6): Kcnj6<wv>/Kcnj6<wv> PMID:2723742; Kcnj6<wv>/Kcnj6<wv> PMID:9520333; Kcnj6<wv>/Kcnj6<+> PMID:2723742
- Cdx2 (caudal type homeobox 2): Cdx2<tm1Mmt>/Cdx2<+> PMID:14625550
- Kif18a (kinesin family member 18A): Kif18a<gcd2>/Kif18a<gcd2> PMID:25824710
- Arid3b (AT-rich interaction domain 3B): Arid3b<tm1Take>/Arid3b<tm1Take> PMID:16530748
- Terc (telomerase RNA component): Terc<tm1Rdp>/Terc<tm1Rdp> PMID:17360455
- Ptbp1 (polypyrimidine tract binding protein 1): Ptbp1<tm1Msol>/Ptbp1<tm1Msol> PMID:21423341
- Selenon (selenoprotein N): Selenon<tm1Begg>/Selenon<tm1Begg> PMID:23325319
- Hspb6 (heat shock protein family B (small) member 6): Hspb6<em1Cya>/Hspb6<em1Cya> PMID:38237739
- Ing2 (inhibitor of growth family, member 2): Ing2<tm1.1Ccha>/Ing2<tm1.1Ccha> PMID:21124965
- Brca2 (breast cancer 2, early onset): Brca2<tm1Mhun>/Brca2<+> PMID:14981540
- Tsc2 (TSC complex subunit 2): Tsc2<tm2.2Djk>/Tsc2<tm2.2Djk> PMID:19357198
- Gt(ROSA)26Sor (gene trap ROSA 26, Philippe Soriano): Gt(ROSA)26Sor<tm1.1(MYC/ERT2)Gev>/Gt(ROSA)26Sor<tm1.1(MYC/ERT2)Gev> PMID:19061836
- Kdm1a (lysine (K)-specific demethylase 1A): Kdm1a<tm1.2Tche>/Kdm1a<tm1.2Tche> PMID:19098913
- Cables2 (CDK5 and Abl enzyme substrate 2): Cables2<tm1(KOMP)Vlcg>/Cables2<tm1(KOMP)Vlcg> PMID:33949947
- Htra2 (HtrA serine peptidase 2): Htra2<tm1Jdo>/Htra2<tm1Jdo> PMID:15509788
- Brca1 (breast cancer 1, early onset): Brca1<tm2.1Cxd>/Brca1<tm2.1Cxd> PMID:11431698; Brca1<tm1Rfo>/Brca1<tm1Rfo> PMID:11420664
- Rbm14 (RNA binding motif protein 14): Rbm14<em1Wli>/Rbm14<em1Wli> PMID:31794640
- Kmt2b (lysine (K)-specific methyltransferase 2B): Kmt2b<tm1Afst>/Kmt2b<tm1Afst> PMID:16540515; Kmt2b<tm1.2Afst>/Kmt2b<tm1.2Afst> PMID:16540515
- Raf1 (Raf1 proto-oncogene, serine/threonine kinase): Raf1<tm1Bacc>/Raf1<tm1Bacc> PMID:11296228
- Gata4 (GATA binding protein 4): Gata4<tm1.2Wtp>/Gata4<+> PMID:17069789
- Nfkb1 (nuclear factor of kappa light polypeptide gene enhancer in B cells 1, p105): Nfkb1<tm1Bal>/Nfkb1<tm1Bal> PMID:14568969
- Npm1 (nucleophosmin 1): Npm1<Gt(VICTR37)704Lex>/Npm1<Gt(VICTR37)704Lex> PMID:16199867
- Gjc1 (gap junction protein, gamma 1): Gjc1<tm1.1Kni>/Gjc1<tm1.1Kni> PMID:10903175; Gjc1<tm1Kni>/Gjc1<tm1Kni> PMID:10903175
- Bub1b (BUB1B, mitotic checkpoint serine/threonine kinase): Bub1b<tm1.1Hsl>/Bub1b<tm1.1Hsl> PMID:23878276
- Cdca8 (cell division cycle associated 8): Cdca8<tm1Tatn>/Cdca8<tm1Tatn> PMID:18337066
- Vasn (vasorin): Vasn<tm1Zgl>/Vasn<tm1Zgl> PMID:21658601
- Cbfb (core binding factor beta): Cbfb<tm1Spe>/Cbfb<tm1Spe> PMID:8929538; Cbfb<tm1Ppl>/Cbfb<+> PMID:8929537
- Dsc2 (desmocollin 2): Dsc2<tm1.2Leu>/Dsc2<tm1.2Leu>
- Trp63 (transformation related protein 63): Trp63<tm1Fmc>/Trp63<tm1Fmc> PMID:10227294; Trp63<tm2Brd>/Trp63<tm2Brd> PMID:17079275
- Vcl (vinculin): Vcl<tm1.1Whz>/Vcl<tm1.1Whz> PMID:20644727
- Dctn1 (dynactin 1): Dctn1<tm1Cai>/Dctn1<tm1Cai> PMID:18094236; Dctn1<tm1.1Cai>/Dctn1<tm1.1Cai> PMID:18094236
- Cep152 (centrosomal protein 152): Cep152<tm1a(EUCOMM)Wtsi>/Cep152<tm1a(EUCOMM)Wtsi> PMID:24706806
- Asxl1 (ASXL transcriptional regulator 1): Asxl1<tm1.1Mjxu>/Asxl1<tm1.1Mjxu> PMID:24255920; Asxl1<tm1.1Mjxu>/Asxl1<+> PMID:24255920
- Sbno1 (strawberry notch 1): Sbno1<tm1.1Hssk>/Sbno1<tm1.1Hssk> PMID:28401892
- Itgb1 (integrin beta 1 (fibronectin receptor beta)): Itgb1<tm1Ehi>/Itgb1<tm1Ehi> PMID:11980921
- Cybb (cytochrome b-245, beta polypeptide): Cybb<tm1Din>/? PMID:32655758
- Rad54l2 (RAD54 like 2 (S. cerevisiae)): Rad54l2<Gt(A016E03)Oaj>/Rad54l2<Gt(A016E03)Oaj> PMID:17374848
- Mpg (N-methylpurine-DNA glycosylase): Mpg<tm1Lds>/Mpg<tm1Lds> PMID:17098815
- Oas2 (2'-5' oligoadenylate synthetase 2): Oas2<M1Apb>/Oas2<M1Apb> PMID:29117179
- Tbx1 (T-box 1): Tbx1<tm1Bld>/Tbx1<tm1Bld> PMID:20439995
- Nol3 (nucleolar protein 3 (apoptosis repressor with CARD domain)): Nol3<tm1.1Rnkt>/Nol3<tm1.1Rnkt> PMID:22082675
- Gba2 (glucosidase beta 2): Gba2<tm1Rus>/Gba2<tm1Rus> PMID:17080196
- Acer1 (alkaline ceramidase 1): Acer1<tm1a(EUCOMM)Wtsi>/Acer1<tm1a(EUCOMM)Wtsi> PMID:27126290
- Xrcc2 (X-ray repair complementing 2): Xrcc2<tm1Jtk>/Xrcc2<tm1Jtk> PMID:11118202; Xrcc2<tm1Pmc>/Xrcc2<tm1Pmc> PMID:16777961
- Specc1l (sperm antigen with calponin homology and coiled-coil domains 1-like): Specc1l<Gt(DTM096)Byg>/Specc1l<Gt(RRH048)Byg> PMID:26787558; Specc1l<Gt(DTM096)Byg>/Specc1l<Gt(DTM096)Byg> PMID:26787558; Specc1l<Gt(RRH048)Byg>/Specc1l<Gt(RRH048)Byg> PMID:26787558
- Ubd (ubiquitin D): Ubd<tm1Smwe>/Ubd<tm1Smwe> PMID:16782901
- Por (cytochrome p450 oxidoreductase): Por<tm1Cbk>/Por<tm1Cbk> PMID:11742006
- Pias2 (protein inhibitor of activated STAT 2): Pias2<Gt(pT1Betageo)1Ruiz>/Pias2<Gt(pT1Betageo)1Ruiz> PMID:15956336
- Cdk12 (cyclin dependent kinase 12): Cdk12<tm1.2Mjfn>/Cdk12<tm1.2Mjfn> PMID:26658019
- Pak4 (p21 (RAC1) activated kinase 4): Pak4<tm1Amin>/Pak4<tm1Amin> PMID:19464366
- Nckap1 (NCK-associated protein 1): Nckap1<Gt(RRQ139)Byg>/Nckap1<Gt(RRQ139)Byg> PMID:21693517
- Foxi1 (forkhead box I1): Foxi1<tm1Sven>/Foxi1<tm1Sven> PMID:12642503
- Cd200 (CD200 molecule): Cd200<tm1Jods>/Cd200<tm1Jods> PMID:12414514
- Sumo2 (small ubiquitin-like modifier 2): Sumo2<tm1Weiy>/Sumo2<tm1Weiy> PMID:24891386
- Myd88 (myeloid differentiation primary response gene 88): Myd88<tm1Aki>/Myd88<tm1Aki> PMID:16244651
- Edar (ectodysplasin-A receptor): Edar<dl>/Edar<dl> PMID:17148670
- Lrp2 (low density lipoprotein receptor-related protein 2): Lrp2<tm1Her>/Lrp2<tm1Her> PMID:8710893
- Acvr1 (activin A receptor, type 1): Acvr1<tm1Emsh>/Acvr1<+> PMID:22508565
- Mcm3 (minichromosome maintenance complex component 3): Mcm3<tm1.1Geno>/Mcm3<tm1.1Geno> PMID:26456157
- Chi3l1 (chitinase 3 like 1): Chi3l1<tm1Eli>/Chi3l1<tm1Eli> PMID:19414556
- Braf (B-Raf proto-oncogene, serine/threonine kinase): Braf<tm1(ARAF)Urr>/Braf<tm1(ARAF)Urr> PMID:16980614
- Msrb3 (methionine sulfoxide reductase B3): Msrb3<tm1Hyk>/Msrb3<tm1Hyk> PMID:24191262
- G2e3 (G2/M-phase specific E3 ubiquitin ligase): G2e3<Gt(RRM192)Byg>/G2e3<Gt(RRM192)Byg> PMID:18511420
- Six1 (sine oculis-related homeobox 1): Six1<tm1Rsd>/Six1<tm1Rsd> PMID:14628042
- Rnf7 (ring finger protein 7): Rnf7<Gt(XE423)Byg>/Rnf7<Gt(XE423)Byg> PMID:20638939
- Ikbkg (inhibitor of kappaB kinase gamma): Ikbkg<tm1Mka>/Ikbkg<+> PMID:10911991
- Usp10 (ubiquitin specific peptidase 10): Usp10<tm1Fuj>/Usp10<tm1Fuj> PMID:23230274
- Antxr2 (anthrax toxin receptor 2): Antxr2<tm1.1Jkit>/Antxr2<tm1.1Jkit> PMID:22529944
- Cdc25a (cell division cycle 25A): Cdc25a<tm1.1Hpw>/Cdc25a<tm1.1Hpw> PMID:19273838
- Cst7 (cystatin F (leukocystatin)): Cst7<tm1.2Arte>/Cst7<tm1.2Arte> PMID:27067058
- Col8a2 (collagen, type VIII, alpha 2): Col8a2<tm1.1Asj>/Col8a2<tm1.1Asj> PMID:22002996
- Igh-V (immunoglobulin heavy chain variable region): Igh-V<tm1(Igh-Vx24)Hmb>/Igh-V<tm1(Igh-Vx24)Hmb> PMID:10210326
- Kras (Kras proto-oncogene, GTPase): Kras<tm1Tyj>/Kras<tm1Tyj> PMID:9334313
- Fshr (follicle stimulating hormone receptor): Fshr<tm1Saco>/Fshr<+> PMID:12135868
- Kcnma1 (potassium large conductance calcium-activated channel, subfamily M, alpha member 1): Kcnma1<tm1Ruth>/Kcnma1<tm1Ruth> PMID:15328414
- Pdcd1 (programmed cell death 1): Pdcd1<tm1.1Liux>/Pdcd1<tm1.1Liux> PMID:22949674
- Plod2 (procollagen lysine, 2-oxoglutarate 5-dioxygenase 2): Plod2<em1Kaat>/Plod2<em1Kaat> PMID:30905411
- Syvn1 (synovial apoptosis inhibitor 1, synoviolin): Syvn1<tm1Tn>/Syvn1<+> PMID:12975321
- Tulp3 (TUB like protein 3): Tulp3<tm1Jng>/Tulp3<tm1Jng> PMID:11406614
- Fas (Fas cell surface death receptor): Fas<lpr>/Fas<lpr> PMID:11590380
- Wdhd1 (WD repeat and HMG-box DNA binding protein 1): Wdhd1<em1Isyu>/Wdhd1<em1Isyu> PMID:33716172
- Rps19 (ribosomal protein S19): Rps19<Mhdadsk3>/Rps19<+> PMID:18641651
- Ccbe1 (collagen and calcium binding EGF domains 1): Ccbe1<tm1Mlkn>/Ccbe1<tm1Mlkn> PMID:23426945
- Septin9 (septin 9): Septin9<tm1Emfu>/Septin9<tm1Emfu> PMID:21824004; Septin9<tm2.2Emfu>/Septin9<tm2.2Emfu> PMID:21824004; Septin9<tm1Emfu>/Septin9<tm2.2Emfu> PMID:21824004
- Ctdp1 (CTD phosphatase subunit 1): Ctdp1<em1.1Ntw>/Ctdp1<em1.1Ntw> PMID:33408128
- Bmpr1b (bone morphogenetic protein receptor, type 1B): Bmpr1b<Tg(ACTB-FLP)4917Dym>/Bmpr1b<Tg(ACTB-FLP)4917Dym> PMID:10631181
- Sec23b (SEC23 homolog B, COPII coat complex component): Sec23b<Gt(AD0407)Wtsi>/Sec23b<Gt(AD0407)Wtsi> PMID:22745161
- Pdgfra (platelet derived growth factor receptor, alpha polypeptide): Pdgfra<tm2Sor>/Pdgfra<tm2Sor> PMID:9226440; Pdgfra<tm1Sor>/Pdgfra<tm1Sor> PMID:9226440
- Parp1 (poly (ADP-ribose) polymerase family, member 1): Parp1<tm1Jmdm>/Parp1<tm1Jmdm> PMID:9207086
- Tert (telomerase reverse transcriptase): Tert<tm1Rdp>/Tert<tm1Rdp> PMID:16651430; Tert<tm1Sear>/Tert<tm1Sear> PMID:17965232; Tert<tm3Rdp>/Tert<tm3Rdp> PMID:22341455
- Tcrd (T cell receptor delta chain): Tcrd<tm1Mom>/Tcrd<tm1Mom> PMID:15592472
- Rbl2 (RB transcriptional corepressor like 2): Rbl2<tm1Mru>/Rbl2<tm1Mru> PMID:9806916
- Cacfd1 (calcium channel flower domain containing 1): Cacfd1<tm1.1Geno>/Cacfd1<tm1.1Geno> PMID:22362363
- Plp1 (proteolipid protein (myelin) 1): Plp1<jp-rsh>/Y PMID:17394578; Plp1<jp-msd>/Y PMID:17394578
- Arih2 (ariadne RBR E3 ubiquitin protein ligase 2): Arih2<tm1Mak>/Arih2<tm1Mak> PMID:23179078
- Shh (sonic hedgehog signaling molecule): Shh<tm1Chg>/Shh<tm1Chg> PMID:19056373
- Vps25 (vacuolar protein sorting 25): Vps25<m1Lis>/Vps25<m1Lis> PMID:25373905
- Fasl (Fas ligand): Fasl<gld>/Fasl<gld> PMID:15096538
- Dennd1a (DENN domain containing 1A): Dennd1a<em1Jgfu>/Dennd1a<em1Jgfu> PMID:30884041
- Bcl2l1 (BCL2-like 1): Bcl2l1<tm1Dlo>/Bcl2l1<tm1Dlo> PMID:9096145
- Grem1 (gremlin 1, DAN family BMP antagonist): Grem1<tm1Azun>/Grem1<tm1Azun> PMID:15201225
- Serpinb1a (serine (or cysteine) peptidase inhibitor, clade B, member 1a): Serpinb1a<tm1.1Cben>/Serpinb1a<tm1.1Cben> PMID:25180606
- Gdf11 (growth differentiation factor 11): Gdf11<tm1Sjl>/Gdf11<tm1Sjl> PMID:12729564
- Hif1a (hypoxia inducible factor 1, alpha subunit): Hif1a<tm1Jhu>/Hif1a<tm1Jhu> PMID:9436976
- Ccdc159 (coiled-coil domain containing 159): Ccdc159<em1Yingz>/Ccdc159<em1Yingz> PMID:38236177
- Pnpla6 (patatin-like phospholipase domain containing 6): Pnpla6<tm1Mos>/Pnpla6<tm1Mos> PMID:14749382
- Rb1 (RB transcriptional corepressor 1): Rb1<tm1Mlh>/Rb1<tm1Mlh> PMID:1406937; Rb1<tm2Mlh>/Rb1<tm2Mlh> PMID:1406937; Rb1<tm1Tyj>/Rb1<tm1Tyj> PMID:8957005
- Upf1 (UPF1 RNA helicase and ATPase): Upf1<tm1Hcd>/Upf1<tm1Hcd> PMID:11152657
- Fundc2 (FUN14 domain containing 2): Fundc2<tm1Qim>/Fundc2<tm1Qim> PMID:29786068
- Fblim1 (filamin binding LIM protein 1): Fblim1<tm1.1Chen>/Fblim1<tm1.1Chen> PMID:22556421
- Tfrc (transferrin receptor): Tfrc<tm1Nca>/Tfrc<tm1Nca> PMID:10192390
